GO term: positive regulation of interleukin-12 production
Species: Bos taurus
Database: Gene Ontology annotations
Description: Any process that activates or increases the frequency, rate, or extent of interleukin-12 production.
Identifier: GO:0032735
Synonyms: positive regulation of IL-12 production; up regulation of interleukin-12 production; up-regulation of interleukin-12 production; upregulation of interleukin-12 production
Parent terms: is a positive regulation of cytokine production; is a regulation of interleukin-12 production
Regulates: positively regulates interleukin-12 production
Aspect: biological process
Evidence codes: IEA electronic annotation; ISS sequence or structural similarity

Genes annotated directly (1):
- LEP (leptin): involved in, IEA; ISS

Genes annotated directly: involved in, IEA (13):
AGER CLEC7A IFNG IL12B IL23A IL23R IRF5 LAPTM5 MAPK11 PLCG2 SYK TLR3 TLR9
